Organism: Drosophila melanogaster
Source: Alliance of Genome Resources disease annotations
Evidence codes: IEA electronic annotation

Associated genes (7):
- l(2)gl (lethal (2) giant larvae): implicated, CEA (l(2)gl<4>) PMID:20432470
- PolE1 (DNA polymerase epsilon subunit 1): implicated via orthology, IEA based on POL2 (Sce)
- Ras85D (Ras oncogene at 85D): implicated, CEA (P{UAS-Ras85D.V12}unspecified) PMID:20432470
- sav (salvador): implicated, CEA (sav<3>) PMID:20432470
- scrib (scribble): implicated, CEA (scrib<1>) PMID:20432470
- srl (spargel): marker via orthology, IEA based on PPARGC1A (Hsa)
- wts (warts): implicated, CEA (wts<x1>) PMID:20432470

Further genes annotated to more specific terms (157):
Akt, alpha-Cat, Amacr, Apc, Apc2, arm, ATPsynB, ATPsynC, ATPsynO, aurA, awd, B52, BHD, bon, Bsg, btl, CAH7, CAH9, Cdc14, Cdk2, Cdk4, Cdk9, CG10086, CG10226, CG1105,
CG13398, CG17249, CG18745, CG18746, CG18747, CG18748, CG1894, CG2641, CG2993, CG31704, CG31954, CG41520, CG43366, CG4467, CG5989, CG7560, CG8299, CG9095, CycB, CycD, CycE, dally, dap, Dcp-1, Dcr-1,
Ddr, Decay, Delta, Det, Diap1, Diap2, Dif, Dis3l2, dl, dpp, Drice, Dsor1, E(z), eag, Egfr, fz, GATAd, gbb, gig, Glut1, grn, GstT1, GstT2, GstT3, GstT4,
Hph, htl, InR, IscU, Jra, Kank, kay, Kdm4A, Kdm4B, Lerp, lin-28, Manf, mbt, MCPH1, Mdr49, Mdr50, Mdr65, Med, mei-P26, Mer, Mitf, Mlh1, mof, mor, mTor,
Muc11A, Muc12Ea, Myc, nej, Np, Ogg1, p53, Pak, PCNA, PCNA2, pdm3, Pfas, Pi3K21B, Pld, polybromo, Prat, Prat2, Prosbeta1, Psc, Pten, Pvf1, Pvr, r, Rbf2, rl,
salr, Sb, SC35, scw, Set2, SF2, shf, sima, Skp2, smal, Smox, Snr1, so, SPARC, spel1, Spn85F, spo, spok, srp, Su(z)12, sv, tgo, Timp, Top2, toy,
Trc8, Try29F, Tsf2, Utx, Vhl, x16, XRCC1

Disease: kidney cancer
A urinary system cancer that is located in the kidney.
Identifier: DOID:263
Synonyms: cancer of kidney; cancer of the kidney; kidney cancers; malignant neoplasm of kidney except pelvis; malignant tumour of kidney; renal cancer
Parent terms: is a urinary system cancer; is a Kidney Neoplasms
Child terms with annotated genes: nephroblastoma (44); childhood kidney cancer (3); renal carcinoma (139)
